Organism: Homo sapiens
Source: Enrichr library Jensen DISEASES Curated 2025
Set type: genes associated with a disease
Resource: http://diseases.jensenlab.org/

Genes (13):
PEX1, PEX10, PEX11B, PEX12, PEX13, PEX14, PEX16, PEX19, PEX2, PEX26, PEX3, PEX5, PEX6

Gene set: PEROXISOMAL BIOGENESIS DISORDER
